Cell type: Leukemic progenitor cell, Bone marrow, Acute Myeloid Leukemia
Species: Homo sapiens
Database: CellMarker 2.0
Papers: CD97 is a critical regulator of acute myeloid leukemia stem cell function. The Journal of experimental medicine 2019 (PMID 31371381)
Tissue: Bone marrow
Condition: Acute Myeloid Leukemia

Marker genes (2):
- CD34 (CD34 molecule): experiment (PMID 31371381)
- CD38 (CD38 molecule): experiment (PMID 31371381)
